ARHGAP21 (Homo sapiens): relations recorded in MSigDB transcription factor motif sets

ARHGAP21 has its expression controlled by HSF1; PPARA [PMID 19710929]; RUNX1.